Organism: Homo sapiens
Source: miEAA, miRBase Cluster precursor

microRNAs (4):
- hsa-mir-1225
- hsa-mir-3180-5
- hsa-mir-4516
- hsa-mir-6511b-1

microRNA set: chr16 2090195 2136129
